GO term: positive regulation of skeletal muscle cell differentiation
Species: Bos taurus
Database: Gene Ontology annotations
Description: Any process that activates or increases the frequency, rate or extent of skeletal muscle cell differentiation.
Identifier: GO:2001016
Parent terms: is a positive regulation of cell differentiation; is a regulation of skeletal muscle cell differentiation
Regulates: positively regulates skeletal muscle cell differentiation
Child terms with annotated genes: positive regulation of skeletal muscle satellite cell differentiation (1); positive regulation of skeletal muscle fiber differentiation (1)
Aspect: biological process
Evidence codes: ISS sequence or structural similarity

Genes annotated directly (2):
- GPC1 (glypican 1): involved in, ISS
- MEF2C (myocyte enhancer factor 2C): involved in, ISS

Further genes annotated to more specific terms (2):
- CYP26B1 (cytochrome P450 family 26 subfamily B member 1)
- KAT8 (lysine acetyltransferase 8)
